Organism: Saccharomyces cerevisiae S288C
Source: Saccharomyces Genome Database phenotype annotations

Genes whose perturbation gives this phenotype (2):
- RAS2 (Ras family GTPase RAS2): dominant negative, classical genetics, glucose starvation and rapamycin treatment PMID:33202661
- ATG36 (Atg36p): overexpression, classical genetics, increased autophagic degradation of peroxisomes most evident after a shift from oleate to glucose st PMID:22643220

Phenotype: pexophagy: increased
A form of autophagy selective for peroxisomes that occurs in response to starvation, damage or as a homeostatic mechanism to regulate the levels of this organelle. Pexophagy can be further subdivided into micropexophagy, the engulfment of a cluster of peroxisomes at the vacuole surface and macropexophagy, the sequestration of individual peroxisomes by a double-membrane vesicle, followed by fusion with the vacuole.
